Organism: Mus musculus
Source: miEAA, miRWalk GO mature

microRNAs (6):
mmu-miR-122-5p, mmu-miR-124-3p, mmu-miR-30e-5p, mmu-miR-758-3p, mmu-miR-7b-5p, mmu-miR-190a-5p

microRNA set: GO0016597 amino acid binding
